# Congenital symmetrical palmoplantar keratosis

Organism: Homo sapiens
Source: Human Phenotype Ontology gene annotations

Genes with this phenotype in their diseases (1):
- SLURP1 (secreted LY6/PLAUR domain containing 1): mal de Meleda (OMIM:248300)

Identifier: HP:0007553
Parent terms: is a Palmoplantar hyperkeratosis
